Organism: Homo sapiens
Source: Harmonizome dataset HMDB Metabolites of Enzymes
Set type: metabolite
Association: protein-metabolite associations by manual literature curation
Measurement: association by literature curation

Genes (34):
APOA1, APOA4, APOA5, APOB, APOC3, APOE, CD36, CEL, CES1, CETP, CPT1A, CPT1B, CPT2, DGAT1, DGAT2, LIPA, LIPC, LIPE, LIPF, LIPG, LPL, MGLL, MOGAT1, MOGAT2, MOGAT3,
MTTP, P4HB, PLB1, PNLIP, PNLIPRP1, PNLIPRP2, PNPLA3, PNPLA4, SLC27A1

Gene set: TG(20:3(5Z,8Z,11Z)/18:3(9Z,12Z,15Z)/22:6(4Z,7Z,10Z,13Z,16Z,19Z))
Link: http://www.hmdb.ca/metabolites/HMDB51299
